mllaf4
Homo sapiens, Harmonizome dataset GeneRIF Biological Term Annotations

Set type: biological term
Association: gene-biological term associations from literature-supported statements describing functions of genes
Measurement: association by literature curation

Genes (14):
MEIS1, HOXA7, KMT2A, ELK1, FLT3, AFF1, HOXA9, NEWENTRY, MIR128-2, MIR143, HOXA10, RUNX1, MIR142, MIR221
